# ear development

Organism: Gallus gallus
Source: Gene Ontology annotations
Aspect: biological process
Evidence codes: IEA electronic annotation; ISS sequence or structural similarity

The process whose specific outcome is the progression of the ear over time, from its formation to the mature structure. The ear is the sense organ in vertebrates that is specialized for the detection of sound, and the maintenance of balance. Includes the outer ear and middle ear, which collect and transmit sound waves; and the inner ear, which contains the organs of balance and (except in fish) hearing. Also includes the pinna, the visible part of the outer ear, present in some mammals.

Genes annotated directly (4):
- A0A8V0X735: involved in, IEA
- ECE1 (endothelin converting enzyme 1): involved in, IEA
- GATA3 (GATA binding protein 3): involved in, ISS; IEA
- STRA6 (stimulated by retinoic acid 6): involved in, IEA

Further genes annotated to more specific terms (68):
- ZIC3 (Zic family member 3)
- NECTIN1 (nectin cell adhesion molecule 1)
- KCNQ1 (potassium voltage-gated channel subfamily Q member 1)
- ATG4B (autophagy related 4B cysteine peptidase)
- GRXCR1 (glutaredoxin and cysteine rich domain containing 1)
- TMIE (transmembrane inner ear)
- LOC121107687 (SPARC)
- EYA4 (EYA transcriptional coactivator and phosphatase 4)
- SOBP (sine oculis binding protein homolog)
- OTOP1 (otopetrin 1)
- NECTIN3 (nectin cell adhesion molecule 3)
- LHX3 (LIM homeobox 3)
- OSR1 (odd-skipped related transciption factor 1)
- PCDH15 (protocadherin related 15)
- MYO6 (myosin VI)
- TGFB2 (transforming growth factor beta 2)
- GABRB3 (gamma-aminobutyric acid type A receptor beta3 subunit)
- STOX1 (storkhead box 1)
- LRIG1 (leucine rich repeats and immunoglobulin like domains 1)
- FGF2 (fibroblast growth factor 2)
- LRIG2 (leucine rich repeats and immunoglobulin like domains 2)
- BLOC1S5 (biogenesis of lysosomal organelles complex 1 subunit 5)
- PAFAH1B1 (platelet activating factor acetylhydrolase 1b regulatory subunit 1)
- CLRN2 (clarin 2)
- USH1C (USH1 protein network component harmonin)
- JAG1 (jagged canonical Notch ligand 1)
- USH2A (usherin)
- MCM2 (minichromosome maintenance complex component 2)
- A0A8V0X186
- WNT3A (Wnt family member 3A)
- JAG2 (jagged canonical Notch ligand 2)
- TBX3 (T-box transcription factor 3)
- SLC30A4 (solute carrier family 30 member 4)
- IFT88 (intraflagellar transport 88)
- TSKU (tsukushi, small leucine rich proteoglycan)
- PROX1 (prospero homeobox 1)
- LRIG3 (leucine rich repeats and immunoglobulin like domains 3)
- MYO3B (myosin IIIB)
- PDZD7 (PDZ domain containing 7)
- NEUROD1 (neuronal differentiation 1)
- CHD7 (chromodomain helicase DNA binding protein 7)
- GSC (goosecoid homeobox)
- SOX9 (SRY-box 9)
- SOX21 (SRY-box 21)
- TBX2 (T-box transcription factor 2)
- OC90 (otoconin 90)
- SPARC (secreted protein acidic and cysteine rich)
- ROR1 (receptor tyrosine kinase like orphan receptor 1)
- TTC39C (tetratricopeptide repeat domain 39C)
- ATP8B1 (ATPase phospholipid transporting 8B1)
- BLOC1S6 (biogenesis of lysosomal organelles complex 1 subunit 6)
- AP3D1 (adaptor related protein complex 3 delta 1 subunit)
- A0A8V0YYM3
- TCAP (titin-cap)
- EPHB2 (EPH receptor B2)
- RARB (retinoic acid receptor beta)
- WHRN (whirlin)
- POU3F4 (POU class 3 homeobox 4)
- PI4KB (phosphatidylinositol 4-kinase beta)
- IGF1 (insulin like growth factor 1)
- NBL1 (neuroblastoma 1, DAN family BMP antagonist)
- GABRA5 (gamma-aminobutyric acid type A receptor alpha5 subunit)
- HOXA1 (homeobox A1)
- NOG (noggin)
- ADAM10 (ADAM metallopeptidase domain 10)
- EPHA4 (EPH receptor A4)
- MSX1 (msh homeobox 1)
- ZIC1 (Zic family member 1)

Identifier: GO:0043583
Synonyms: hearing organ development
Parent terms: is a sensory organ development
Child terms with annotated genes: ear morphogenesis (34); inner ear development (65)
